# dilated cardiomyopathy 2E

Organism: Drosophila melanogaster
Source: Alliance of Genome Resources disease annotations
Evidence codes: IEA electronic annotation

A dilated cardiomyopathy that is characterized by neonatal or early childhood onset of dilated cardiomyopathy, with rapid progression to cardiac failure and death unless patients undergo cardiac transplantation and that has material basis in homozygous or compound heterozygous mutation in the JPH2 gene on chromosome 20q13.

Associated genes (1):
- jp (junctophilin): implicated via orthology, IEA based on JPH2 (Hsa)

Identifier: DOID:0081161
Synonyms: CMD2E
Parent terms: is a autosomal recessive disease; is a dilated cardiomyopathy
